MLS003115428 CTD 00005749
Homo sapiens, Enrichr library DSigDB

Set type: genes related to a drug: targets, kinase assay hits, perturbation signatures and literature links
Resource: http://tanlab.ucdenver.edu/DSigDB/DSigDBv1.0/

Genes (24):
- CYP1A2 (cytochrome P450 family 1 subfamily A member 2)
- CYP2D6 (cytochrome P450 family 2 subfamily D member 6 (gene/pseudogene))
- HSD11B2 (hydroxysteroid 11-beta dehydrogenase 2)
- STS (steroid sulfatase)
- C3 (complement C3)
- TNF (tumor necrosis factor)
- TAAR1 (trace amine associated receptor 1)
- CYP2C9 (cytochrome P450 family 2 subfamily C member 9)
- CFB (complement factor B)
- NR3C1 (nuclear receptor subfamily 3 group C member 1)
- GNA15 (G protein subunit alpha 15)
- HSPB1 (heat shock protein family B (small) member 1)
- CYP19A1 (cytochrome P450 family 19 subfamily A member 1)
- ESR1 (estrogen receptor 1)
- AR (androgen receptor)
- ABCB1 (ATP binding cassette subfamily B member 1)
- CACNA1H (calcium voltage-gated channel subunit alpha1 H)
- ABCB11 (ATP binding cassette subfamily B member 11)
- NFKB1 (nuclear factor kappa B subunit 1)
- CYP3A4 (cytochrome P450 family 3 subfamily A member 4)
- MYC (MYC proto-oncogene, bHLH transcription factor)
- PRL (prolactin)
- SERPING1 (serpin family G member 1)
- CXCL8 (C-X-C motif chemokine ligand 8)
